Organism: Rattus norvegicus
Source: Gene Ontology annotations
Aspect: biological process
Evidence codes: ISO sequence orthology

Genes annotated directly (2):
- Rxfp1 (relaxin family peptide receptor 1): acts upstream of or within, ISO
- Fosl2 (FOS like 2, AP-1 transcription factor subunit): acts upstream of or within, ISO

GO term: lung connective tissue development
The biological process whose specific outcome is the progression of lung connective tissue from an initial condition to its mature state. This process begins with the formation of lung connective tissue and ends with the mature structure. The lung connective tissue is a material made up of fibers forming a framework and support structure for the lungs.
Identifier: GO:0060427
Synonyms: pulmonary connective tissue development
Parent terms: is a connective tissue development; part of lung development
